Organism: Homo sapiens
Source: miEAA, GO Annotations indirect mature

microRNAs (18):
- hsa-miR-590-3p
- hsa-miR-8485
- hsa-miR-7702
- hsa-miR-6873-3p
- hsa-miR-4282
- hsa-miR-6833-3p
- hsa-miR-7110-3p
- hsa-miR-5571-5p
- hsa-miR-4775
- hsa-miR-124-3p
- hsa-miR-4768-5p
- hsa-miR-4524b-3p
- hsa-miR-342-3p
- hsa-miR-377-3p
- hsa-miR-6817-3p
- hsa-miR-335-5p
- hsa-miR-323a-3p
- hsa-miR-4789-3p

microRNA set: platelet activating factor catabolic process (GO:0062234)
